Organism: Homo sapiens
Source: Harmonizome dataset DISEASES Text-mining Gene-Disease Association Evidence Scores 2025
Set type: disease
Association: gene-disease associations from automated text-mining of biomedical literature
Measurement: association by text-mining

Genes (796):
LMLN, IFNG, IL10, IL4, CD4, TNF, CD8A, IL2, HSPA4, IL6, IL17A, IL1B, TLR2, TGFB1, IL13, CYP51A1, ARG1, SLC11A1, TLR4, IL5, ALB, ARG2, NOS2, TLR9, FOXP3,
CSF2, MPI, PGD, CD40, CXCL10, IL1A, ITGAX, CD86, MYD88, IL18, ITGAM, CD80, TLR3, ERV3-1, CCL2, ERVFRD-1, ERVW-1, CCL3, CXCL8, KRT26, GZMB, FCGR3B, TLR7, TBX21, ODC1,
STAT1, FCGR3A, PXDNL, PXDN, CXCL9, CD1D, IFNA1, CTSL, IFNB1, CCR5, GAPDH, CCL5, PRF1, IL4R, CCR7, NELFCD, GPT, H6PD, CCL4, CD1C, CLEC7A, IL22, IL10RA, CD1B, SELL,
CD1A, ENTPD8, CD40LG, ANXA5, CD1E, H2BC21, NFKB1, IFNGR1, G6PD, CPB1, HSP90AA1, PAQR7, CTLA4, IL12RB1, CD69, TPI1, CCR2, CD209, IL9, PTPRC, LAMP1, C3, CASP1, IRF1, CD28,
SERPINH1, PIK3CG, IL27RA, AKT1, CD207, H2AC20, H2AC18, CD19, HSP90AB1, PIK3CD, NLRP3, STAT6, CXCR3, ENTPD3, MRC1, CTSB, PIK3CB, IL15, EEF1A1, TLR1, GPI, CD68, TBL1X, LONP1, CXCL1,
DHFR, HPRT1, STAT3, ENTPD1, PIK3CA, CTSS, ACTB, CD276, CRP, JUN, CTRB2, MAPK3, CTRB1, CSF1, FCN2, IL12RB2, IL3, NUTF2, GZMA, EEF1B2, GATA3, CD274, CASP3, EEF1A2, MTOR,
CYCS, ICAM1, CD44, FDPS, FCGR1A, ELANE, GNLY, HLA-DRB1, FCGR2A, FN1, PTGS2, CYBB, ITGB2, TLR6, DSG1, MMP9, SRM, IDO1, CD163, CCL19, SP100, IFNAR1, CHIT1, ITGAE, CR2,
LY75-CD302, LY75, EEF2, IL32, RACK1, FASLG, IL7R, MPO, DNAH8, SIRT2, IRF8, EDC4, IL1R1, DHFR2, BCL2, IL33, RAG1, NCAM1, TLR8, FCGR2B, CTRL, SIGLEC1, HMOX1, HSPD1, CXCL2,
GABARAPL1, FDFT1, TXN, HLA-A, SYK, LTA, CD83, PDCD1LG2, LAP3, TNFRSF1A, CALM3, IL7, CETN1, SOCS3, PPIG, NMT1, CXCR4, GSX1, CD27, NOD2, HIF1A, LAG3, TLR5, INS, TOP1,
GABARAPL2, AOC3, MAPK1, CALML3, SCARB2, FOS, STAT4, CALML4, IRF7, H1-0, CCL21, CALML5, CALML6, MBL2, CD36, CSF3, CCL17, RBM27, SCARB1, TP53, ITIH4, LTF, IL27, IFNGR2, CLEC4E,
EIF2AK2, PPARG, SYT5, STMN1, CXCL11, CAMP, SRC, HAVCR2, IRF3, IRF5, KCNH2, B3GAT1, RAB5A, IL2RA, TRAF6, ADA, GPX3, NFKBIA, MIF, PTS, NMT2, GPX2, SOCS1, GSR, GPX8,
GPX5, SIRT1, TOP1MT, CHIA, APRT, CALR, GPX6, LMTK1, TCHH, GPX7, KRT76, TNFRSF18, ITGA4, TXNRD3, CD200, IRAK1, HP, CD5, PTPN1, ZKSCAN8, CBS, CXCL13, HLA-DPA1, GPT2, LY96,
PARS2, JAK2, CXCR2, DHODH, DPAGT1, CCRL2, AIM2, TNFSF4, IFNA2, ICAM3, STIP1, METAP1, CRLF3, ATAD1, CCL24, CTXN1, MARS1, NLRP1, HLA-DQA1, SPI1, SLC7A2, TFRC, ANXA8, H2BC13, MASP1,
TREM1, CASP8, SNAPC3, CCL11, CD38, GGPS1, RAG2, SPTLC2, CD2, H2BC3, JAK1, REL, PDCD1, TXN2, H2BC14, SQLE, H2BW1, HMGCR, H2BW2, S100A9, TNFRSF4, PREP, AQP9, EIF4A2, ITGAL,
RPL23A, CCL22, NCF1, H2BC9, H2BC18, H2BC17, NTSR2, UNC13D, SOD1, H2BC1, H2BC5, MARS2, C5AR1, CCR6, CCL7, PGK2, SC5D, HDAC9, CLEC6A, HSPB6, PTPN6, TNFSF13B, H2BC4, KLRG1, H2BC11,
ICOS, H2BC15, HLA-DQA2, CA5B, NTSR1, NOD1, MINK1, RORC, ACOD1, APOL1, GATB, GLB1, CA8, CTSD, H2BC12, IDO2, PTPN11, F2, EMB, EIF4A1, CCR3, CXCL12, F3, FAS, ACE,
SPAG6, LVRN, LGALS3, HLA-B, CA13, DUSP11, KLRK1, CA14, PIK3C3, TIRAP, TMSB10, C1QL2, LARS1, DHPS, CSF1R, NLRC4, SPTLC1, ENTPD2, ANKRD49, DICER1, GBP2, NFE2L2, CEBPB, CXCR5, B2M,
SPTLC3, AQP7, IFNA17, KRT28, RELA, CISH, KDR, CA7, RPS3A, C1QB, IRF4, POLR2L, LCN2, CCS, SIRPA, CCR1, TYR, CX3CR1, TYRP1, PRTN3, CA1, UFM1, CXCL5, CD74, TOLLIP,
PPA1, GBP5, ISG15, LYN, VAMP8, CYP1A2, LYST, HSP90B1, STX11, IFNA13, EGFR, FPR2, IL23A, IL17RA, IFNA4, AQP2, ASCL2, CCL20, BAX, CA5A, RTN4IP1, ACHE, H4C7, MAPK14, MAF,
IL17F, ACE2, CPB2, KNG1, LOX, TNFRSF1B, FCN1, LCK, CIITA, STAT2, IRAK4, C4A, H4C6, RRAGC, AARS1, CA3, CA2, TNFRSF8, ATP7A, GALP, TAT, STAT5A, NISCH, LARS2, CYP3A4,
IFNA5, OR56B4, PRR36, CASP9, CXCR1, PFN4, CPSF3, HLA-DRA, PFN3, PDXK, TYROBP, IFNA6, IFNA21, ATG5, GBP1, MYC, IFNA14, IFNA7, TSLP, MNDA, INHA, SELE, IFIH1, ABCB5, AMY2A,
P2RX7, PRDX2, CTSG, NME2, ACKR1, PLA2G2A, AHR, IGF1, VCAM1, KIT, LMTK2, EGF, IFNA8, CD3E, IL1RN, RELB, BCL2L1, IFNA16, IFNA10, H3-4, HDAC1, APOA1, PPP3R1, BECN1, NAA60,
CCL8, IL23R, ADCY10, H3C12, ALOX5, GOLPH3, BATF3, LEP, CDC42, H3-5, CD200R1, PLG, CEACAM8, CYP2D6, CA6, PNP, TLR10, ATF3, BCHE, IL6R, DSG3, STAT5B, STXBP2, C4B, CD300A,
DUSP1, C3AR1, DNAJB1, MAVS, AMY1B, AMY2B, PLEK, TUT1, BTK, H3C13, ADGRL3, UNC93B1, IRF2, IL21R, H3-3B, TYK2, IDH2, CD63, HSPA5, CA12, FCER1G, MAPK4, CLPB, NCF2, PRKCA,
HCK, ENDOG, NT5E, NCF4, GLO1, CREB1, FES, CDK1, CLEC9A, LTB, MMP2, GLRX, HLA-DQB1, CASP5, OGA, LMAN1, CD160, ABCC1, ISYNA1, C1QA, TIMP1, ABCG2, CD48, AGMO, RIPK1,
HAMP, EPO, ACKR2, FUT4, HLA-C, PKM, LGALS9, ANKLE1, RPS12, RPIA, C1S, MYH14, PGK1, LAMP2, MON2, FPR1, ADSL, APOE, IL13RA1, HPGDS, IMPDH2, FCN3, CD9, PRDM1, PEX19,
MPPE1, SDC1, BCR, UFSP1, ESR1, CA4, NFAT5, RAD51, TUB, ATP12A, SMS, ABCG4, OR10H5, CD55, PRSS3, IDH1, PTGES, POTEF, MAPK8, GSK3B, IL4I1, KLRD1, LTBR, ANXA1, CXCL3,
TCF15, UPRT, CD247, SLCO6A1, SMPD2, IKBKB, YARS1, RAB27A, CYB5B, IL24, JAK3, CD302, CYP2C9, PDPN, RETNLB, DOHH, PPEF1, CYP2C19, EIF4E, PLA2G4A, DLD, ATP4A, MMP1, LILRB1, PFN1,
CTNNB1, IFI16, APP, KLRB1, GLYATL1, NKG7, TPT1, NLRP12, POLI, EIF4EBP1, TICAM1, CCL1, CSF3R, CYB5A, PRKACB, PRSS33, CGAS, GOT2, YARS2, GBP6, STX7, ABCB1, STX5, PRPF40A, IRF9,
CDK12, FCER2, XDH, GYPA, S100A12, GSDMD, SLPI, PRKACG, HBD, HARS2, PRKG1, HARS1, LINS1, PRKACA, BRD3OS, SLC40A1, DPP3, IFNL1, BACE1, ZAP70, PLEK2, MAP2K3, TNFSF10, LBR, CCR8,
HLA-G, IL16, CD34, AGO1, PRSS1, IFNAR2, CXCR6, ORM2, CCL18, TBK1, ORM1, ACO2, CD53, ESCO1, HTN3, ANAPC16, C1R, THBS2, PECAM1, CD79A, HBB, CLEC4D, MCL1, ABCB6, NOS3,
LTB4R, PTGS1, MGAM, CRK, GOLGA8K, NCR1, IFIT1, TNFRSF9, IL1R2, ATP6V1F, ALPI, CX3CL1, IL2RG, GLUD1, CST3, KRTAP9-1, UCP2, BST2, TAC1, CD47, ACO1

Gene set: Leishmaniasis
Leishmaniasis is a disease caused by protozoan parasites that belong to the genus Leishmania and is transmitted by the bite of certain species of sand fly (subfamily Phlebotominae). (Experimental Factor Ontology, EFO_0005044)
